Simpson-Golabi-Behmel syndrome type 1
Danio rerio, Alliance of Genome Resources disease annotations

A syndrome characterized by pre- and postnatal overgrowth and craniofacial, skeletal, cardiac and renal abnormalities and has material basis in mutation in the gene encoding glypican-3 (GPC3) on chromosome Xq26.

Identifier: DOID:0060248
Synonyms: bulldog syndrome; DGSX; DGSX Golabi-Rosen syndrome; dysplasia gigantism syndrome, X-linked; Golabi-Rosen syndrome; mental retardation-overgrowth syndrome
Parent terms: is a X-linked recessive disease; is a intellectual disability; is a congenital heart disease; is a syndrome; is a Cardiac Arrhythmias; is a Gigantism
Evidence codes: IEA electronic annotation

Associated genes (1):
- gpc3 (glypican 3): implicated via orthology, IEA based on GPC3 (Hsa), Gpc3 (Mmu)
